ZFHX3 (zinc finger homeobox 3)
Homo sapiens, ChEA3 tissue library, adipose

Content: genes co-expressed with the factor in samples of this tissue

Co-expressed genes (300):
FABP5P15, RP11-208G20.3, KRTAP13-6P, GNPTAB, RP3-492P14.2, NME1P1, HIGD1AP15, COX6CP18, RABGGTB, HINT2P1, RP11-1281K21.9, ATP5MGP4, CYCSP26, CTC-507E2.2, RP11-129G17.2, NDUFS5P1, SNHG32, RP11-456J20.2, RP11-701H24.9, RP11-388E23.3, ANKRD36C, RPL12P49, AL662852.1, AL929561.1, BX248413.1,
CR388407.1, CR547123.1, CR933783.1, CDCA4P2, AC010904.1, AC016909.2, APOBEC1, XKRY, ZNF75A, AKIRIN1P2, RP11-395I6.1, PCNPP4, CYP4A43P, NDUFB4P9, VCY, VCY1B, TRAJ51, RP11-225B17.1, RP11-480G3.1, RP11-304C16.3, RP11-582E3.5, RPL36P19, MTCO2P29, OR51B3P, RP11-349F21.1,
RP11-158I9.1, RPL27P12, AL031601.4, WBP1LP10, H2AP, RP11-759A9.2, AC006509.7, MRPL57P7, RP11-138C24.2, TUBB4BP1, AC013286.1, NDUFB11P1, AC006022.4, MTATP6P21, RBMY2WP, RP11-37O16.8, AC010095.6, RP11-395G17.1, RP11-508N22.11, KRTAP13-1, CTA-369K23.1, AC005588.2, AC006499.4, MTND5P40, HAUS1P3,
ERHP2, AC006499.5, COX6CP15, KRTAP20-3, RP11-467I20.4, CTB-51E13.1, U66059.29, RP11-480G7.3, KRTAP1-4, RP5-1128N12.2, AF213884.1, RP11-16P20.2, RP11-30H9.1, DUXAP11, CTB-60E11.12, EIF4EP4, AC006499.2, KATNBL1P1, RP11-344N17.11, RPL35AP22, RP11-810H18.1, CT47A1, IFNWP4, AGGF1P4, RP11-454K7.2,
CYP2C59P, RP6-60B16.1, LSM3P4, MCRIP2P2, RP1-53C18.3, GNG10P1, RP11-707M1.9, RP1-43O17.2, RP11-295P22.4, AC090625.1, AC008984.5, RPL17P49, RP1-169P22.2, RP11-810F22.1, HSBP1P1, RP11-419C19.1, RP11-693I21.1, RP11-210L7.1, RPL30P6, RP11-447G11.1, RP5-945F2.1, OR5M8, RP11-486O13.3, RNF10P1, MRPL50P4,
FTHL17, CCAR1, RBM22P7, SEPHS1P7, AE000661.36, RP11-10E6.1, RP11-864G5.8, RP11-274M17.2, RP11-756D7.1, MTND2P25, OR6M3P, RP11-438F14.10, OR4C14P, RP11-1081K18.1, AC136896.2, GS1-383H3.6, RP11-476J6.1, RP5-1173P7.1, RP11-307N16.7, RP11-702L6.1, AC073465.2, OR11Q1P, MTND4P3, RP11-14J7.1, RPL35AP12,
LL0XNC01-177E8.2, RP11-757H14.2, RP11-554L12.3, RP11-453D21.1, AC000362.1, RP11-56P9.8, AC006548.26, OR10R3P, RP11-79J24.1, MBD3L4, RP11-74D3.2, CSNK1G2P1, MTHFD2P2, KRTAP22-1, VN1R32P, RAB11AP2, MAGEB18, AC073143.1, RP11-156J23.1, RP11-351N4.4, RP11-45H22.2, RP11-745K9.2, RP11-313C15.2, RP11-427E4.1, RP4-775C13.3,
RP11-163O19.11, DEFA9P, RP11-521D12.4, RP11-313I2.8, OR5H14, OR5D2P, RP11-143E21.1, RP11-758M4.3, OR4A43P, RP11-169E6.3, TTC39CP1, TRMT112P1, RP1-209B9.2, LSM1P2, SEPTIN14P1, BOD1P2, MTND2P39, RP11-93H12.3, IGKV3D-34, RNF138P2, KRTAP19-4, RP11-776A13.4, RP4-657M3.2, RP11-365P13.6, AC137527.2,
RPS28P8, KRTAP25-1, CTC-280C13.1, DUX4L31, MOB3A, OR5BN1P, OR5AC1, RP11-434D2.8, SNRPEP8, DEFA11P, RP11-397K18.1, SIGLEC21P, RP11-303G3.10, RP11-554L12.2, RP11-421H10.2, RP3-422G23.3, RP11-440L16.1, RP11-571I18.2, MTND4P18, RP11-501H19.2, RP11-450H5.4, MTND2P14, CTD-2218K11.3, CTA-298G8.2, RP11-419N10.6,
CYLC1, RP11-272M24.2, DEFB106A, DDX43P2, REXO1L11P, SS18L2P1, RP11-529O20.2, RP11-428F18.2, RP11-809N8.6, RP11-812D23.1, CTD-2564P9.3, GS1-69O6.1, RP11-726G23.11, RP11-463J7.1, EPPIN-WFDC6, OR9P1P, IGHV3OR16-11, MRPS36P3, RP11-380N8.6, RP11-393I23.3, OOSP1P1, CH17-60O17.6, RP11-552J9.14, QTRT1P1, RP5-905H7.4,
RP11-48L13.1, ADAD1P2, RP11-626I20.2, MICOS10P4, AC098817.5, RP11-432M8.15, MAGEA9, IGLVIV-53, MLECP1, NCSTNP1, RP1-154J13.2, OR5BM1P, Z84721.4, POM121L13P, GTF3AP1, RP11-10A14.8, RP11-15D14.2, ELOCP14, ELOCP7, RP11-359P18.5, IGHD2-15, RP11-561G1.3, AC115283.1, RP11-1J4.1, RP11-31H15.2,
DMAC1P1, OR13Z3P, RP4-777G9.1, PPP1R1AP2, RP5-1004I9.2, LIN28AP1, RP11-85L21.5, RP5-1100E15.4, KRTAP19-7, WARS2P1, AC011155.1, OR8J2, RP11-656A10.1, CCNB1IP1P2, CDRT15P5, CST12P, RP11-118G23.4, RP11-74M13.6, DEFB115, MEP1AP4, RP11-111A24.1, LL22NC03-23C6.12, RP11-545G3.2, RP11-471M2.4, UBL5P3
